Organism: Homo sapiens
Source: DGIdb

Targets (24):
- ABI1 (abl interactor 1): PharmGKB
- ABL1 (ABL proto-oncogene 1, non-receptor tyrosine kinase): inhibitor; CGI, CIViC, ChEMBL, DTC, DoCM, FDA, GuideToPharmacology, JAX-CKB, MyCancerGenome, OncoKB, PharmGKB, TALC, TTD, TdgClinicalTrial
- ABL2 (ABL proto-oncogene 2, non-receptor tyrosine kinase): DTC
- BCR (BCR activator of RhoGEF and GTPase): inhibitor; ChEMBL, FDA, PharmGKB, TALC
- BRAF (B-Raf proto-oncogene, serine/threonine kinase): JAX-CKB
- CDK19 (cyclin dependent kinase 19): inhibitor; GuideToPharmacology
- CDK8 (cyclin dependent kinase 8): inhibitor; GuideToPharmacology
- EML4 (EMAP like 4): JAX-CKB
- FGFR1 (fibroblast growth factor receptor 1): inhibitor; CIViC, JAX-CKB, MyCancerGenome, TALC
- FGFR2 (fibroblast growth factor receptor 2): inhibitor; CGI, CIViC, DoCM, JAX-CKB, MyCancerGenome, TALC
- FGFR3 (fibroblast growth factor receptor 3): inhibitor; CIViC, JAX-CKB, MyCancerGenome, TALC
- FGFR4 (fibroblast growth factor receptor 4): CIViC
- FLT3 (fms related receptor tyrosine kinase 3): inhibitor; CGI, CIViC, DTC, DoCM, JAX-CKB, MyCancerGenome
- KDR (kinase insert domain receptor): inhibitor; MyCancerGenome
- KIT (KIT proto-oncogene, receptor tyrosine kinase): CGI, CIViC, DTC, JAX-CKB, TTD
- KRAS (KRas proto-oncogene, GTPase): CGI
- PDGFRA (platelet derived growth factor receptor alpha): CIViC, DTC
- PDGFRB (platelet derived growth factor receptor beta): CIViC, DTC
- RET (ret proto-oncogene): inhibitor; CGI, CIViC, GuideToPharmacology, JAX-CKB, MyCancerGenomeClinicalTrial, TTD
- RIPK1 (receptor interacting serine/threonine kinase 1): inhibitor; GuideToPharmacology
- RIPK2 (receptor interacting serine/threonine kinase 2): inhibitor; GuideToPharmacology
- RIPK3 (receptor interacting serine/threonine kinase 3): inhibitor; GuideToPharmacology
- SRC (SRC proto-oncogene, non-receptor tyrosine kinase): TdgClinicalTrial
- YES1 (YES proto-oncogene 1, Src family tyrosine kinase): DTC

Compound: PONATINIB
